# GOCC_OXIDOREDUCTASE_COMPLEX

Organism: Mus musculus
Source: MSigDB 2026.2.Mm, GO cellular component

oxidoreductase complex

Members (145):
Abhd11 Acacb Amt Bckdha Bckdhb Bckdk Cat Cbr4 Cox4i1 Cox4i2 Cox5a Cox5b Cox6a1 Cox6a2 Cox6b1 Cox6b2 Cox6c Cox7a1 Cox7a2 Cox7a2l Cox7b Cox7b2 Cox7c Cox8a Cox8b
Cox8c Cyb5b Cyb5r3 Cyba Cybb Cyc1 Dbt Dhtkd1 Dlat Dld Dlst Duox1 Duox2 Duoxa1 Duoxa2 Gcsh Gldc Gmpr Gmpr2 Hadha Hadhb Hsd17b8 Idh3a Idh3b Idh3g
Kat2a Ldha Ldhb Mettl4 Mrps36 mt-Co1 mt-Co2 mt-Co3 mt-Cytb mt-Nd1 mt-Nd2 mt-Nd3 mt-Nd4 mt-Nd4l mt-Nd5 mt-Nd6 Mtarc1 Ncf1 Ncf2 Ncf4 Ndufa1 Ndufa10 Ndufa11 Ndufa12 Ndufa13
Ndufa2 Ndufa3 Ndufa4 Ndufa5 Ndufa6 Ndufa7 Ndufa8 Ndufa9 Ndufab1 Ndufaf2 Ndufb1 Ndufb10 Ndufb11 Ndufb11b Ndufb2 Ndufb3 Ndufb4 Ndufb5 Ndufb6 Ndufb7 Ndufb8 Ndufb9 Ndufc1 Ndufc2 Ndufs1
Ndufs2 Ndufs3 Ndufs4 Ndufs5 Ndufs6 Ndufs7 Ndufs8 Ndufv1 Ndufv2 Ndufv3 Nox1 Nox3 Nox4 Noxa1 Noxo1 Ogdh P4ha1 P4ha2 P4ha3 P4hb Pdha1 Pdha2 Pdhb Pdhx Pdk1
Pdk2 Pycr1 Rac1 Rac2 Rrm1 Rrm2 Rrm2b Sdha Sdhb Sdhc Sdhd Txnrd1 Uqcr10 Uqcr11 Uqcrb Uqcrc1 Uqcrc2 Uqcrfs1 Uqcrh Uqcrq

Exact source: GO:1990204
